sodium ion transmembrane transporter activity (GO:0015081)
Homo sapiens, miEAA, GO Annotations indirect mature

microRNAs (136):
hsa-miR-1179, hsa-miR-1185-5p, hsa-miR-1203, hsa-miR-1224-3p, hsa-miR-1224-5p, hsa-miR-1247-3p, hsa-miR-1260a, hsa-miR-1260b, hsa-miR-128-3p, hsa-miR-1293, hsa-miR-1306-5p, hsa-miR-136-5p, hsa-miR-140-3p, hsa-miR-194-3p, hsa-miR-203a-3p, hsa-miR-204-3p, hsa-miR-204-5p, hsa-miR-211-5p, hsa-miR-216a-3p, hsa-miR-224-3p, hsa-miR-2276-5p, hsa-miR-2355-3p, hsa-miR-25-3p, hsa-miR-3148, hsa-miR-3183,
hsa-miR-3190-3p, hsa-miR-3192-5p, hsa-miR-32-5p, hsa-miR-3202, hsa-miR-323a-5p, hsa-miR-326, hsa-miR-330-5p, hsa-miR-335-5p, hsa-miR-3605-5p, hsa-miR-363-3p, hsa-miR-363-5p, hsa-miR-3649, hsa-miR-3650, hsa-miR-3662, hsa-miR-3667-3p, hsa-miR-367-3p, hsa-miR-3679-5p, hsa-miR-3681-3p, hsa-miR-377-5p, hsa-miR-3914, hsa-miR-3915, hsa-miR-4257, hsa-miR-4287, hsa-miR-4314, hsa-miR-4321,
hsa-miR-4325, hsa-miR-4329, hsa-miR-4469, hsa-miR-4476, hsa-miR-4483, hsa-miR-450b-3p, hsa-miR-4524a-3p, hsa-miR-4640-5p, hsa-miR-4646-5p, hsa-miR-4668-5p, hsa-miR-4676-5p, hsa-miR-4685-3p, hsa-miR-4689, hsa-miR-4713-3p, hsa-miR-4723-3p, hsa-miR-4726-5p, hsa-miR-4755-5p, hsa-miR-4779, hsa-miR-4780, hsa-miR-4781-5p, hsa-miR-5006-3p, hsa-miR-5009-3p, hsa-miR-5088-3p, hsa-miR-510-3p, hsa-miR-515-5p,
hsa-miR-5193, hsa-miR-519e-5p, hsa-miR-522-3p, hsa-miR-526b-5p, hsa-miR-541-3p, hsa-miR-5584-5p, hsa-miR-562, hsa-miR-5680, hsa-miR-574-5p, hsa-miR-575, hsa-miR-6077, hsa-miR-6086, hsa-miR-619-5p, hsa-miR-623, hsa-miR-629-3p, hsa-miR-638, hsa-miR-642a-5p, hsa-miR-6506-5p, hsa-miR-6508-3p, hsa-miR-654-5p, hsa-miR-660-3p, hsa-miR-6731-5p, hsa-miR-6734-3p, hsa-miR-6745, hsa-miR-6748-5p,
hsa-miR-6756-5p, hsa-miR-676-3p, hsa-miR-6760-5p, hsa-miR-6766-5p, hsa-miR-6769b-3p, hsa-miR-6780a-3p, hsa-miR-6780b-3p, hsa-miR-6791-3p, hsa-miR-6823-3p, hsa-miR-6829-3p, hsa-miR-6845-3p, hsa-miR-6858-5p, hsa-miR-6867-3p, hsa-miR-6867-5p, hsa-miR-6868-3p, hsa-miR-6876-5p, hsa-miR-6881-3p, hsa-miR-6892-3p, hsa-miR-6895-5p, hsa-miR-7-5p, hsa-miR-7111-3p, hsa-miR-7113-3p, hsa-miR-7113-5p, hsa-miR-7515, hsa-miR-760,
hsa-miR-765, hsa-miR-766-5p, hsa-miR-769-3p, hsa-miR-7703, hsa-miR-8085, hsa-miR-876-3p, hsa-miR-877-3p, hsa-miR-92a-3p, hsa-miR-92b-3p, hsa-miR-9500, hsa-miR-98-5p
